# AEBP1 (AE binding protein 1)

Organism: Homo sapiens
Source: ChEA3 tissue library, osteoblast
Content: genes co-expressed with the factor in samples of this tissue

Co-expressed genes (299):
ADGRA2, CHKB-CPT1B, AC234582.2, SOCS1, CEBPB, TMEM79, FASTK, COL7A1, RPL36A-HNRNPH2, HOXC12, COL27A1, NYNRIN, PCDH8P1, SBNO2, ACVRL1, SALL1, FOXF1, OBSL1, SIX5, NIPAL4, TWIST1, TBX4, SLC5A2, HLA-H, ZNF775,
PRR5, GRIN2D, MAU2, ISL2, RUSF1, OSBPL5, GPR153, IRX1, TBX5, TNFSF13B, CPT1B, PNMA8B, GJD3, TCIM, ADCY3, CTBP1, HDAC7, SNX19P2, DAB1, SSBP4, TBKBP1, OLFM4, F10, DKK1, PLEKHH3,
CCDC71L, MAN2B1, CFAP126, FAM167B, IRF2BPL, RP11-78F17.3, FOXF2, OBSCN, CAPN3, PTK2B, SOD3, ANO4, EHD3, IRS2, MIA-RAB4B, RPL3P2, IRX2-DT, PCDH8, SLC22A17, CPXM2, CRTC1, CHST2, FBLN5, ADAMTS7P1, ZBTB7A,
S1PR2, MEIS1, RGL3, MAMDC2, RNASEK-C17orf49, RUNX1T1, TYMP, SLC26A6, ADRA1B, TNIP2, CTD-2545G14.7, CHST7, SPRY1, CHRM2, OPRL1, TCIRG1, MASP1, TWIST2, MTMR9LP, STRA6, CLDN7, PGM5P4, MEIS3, CSPG4P5, UNC93B2,
TMEM259, SLC75A1, TBX3, RP11-329A14.1, AVIL, CSF1, EIF4BP2, CIDEB, FBXL12, ALDH1A1, SLC10A6, IRAK3, SIN3B, ARHGEF25, AC098831.4, TRANK1, TECPR2, S1PR3, SERPINH1P1, SLC2A10, SIM1, AC018738.2, NAPRT, APCDD1, PISD,
ZNF865, FBLN1, SYPL2, CCDC102A, LRRC24, CBARP, MAGEL2, ADAM33, RP11-1035H13.3, LDB1, PSG9, MAOA, PAX3, RIPOR3, OSR2, RP3-509I19.1, FBN2, CEBPD, NR2F6, HOXD12, CPSF1, HAGHL, GRAMD1A, LYPD3, ISL1,
FO538757.1, POM121L1P, MAP3K12, EPHB6, CDC20P1, RAB3D, AC114755.3, SHOX2, TNRC18, ADH1B, LZTS2, JAK3, ECE1, ADM, ZNF519P3, LEMD2, ACKR4, RASL12, RSPO3, ITPKC, CTC-260F20.3, ENGASE, BHLHE22, GRK5, ZNF497,
BMF, MTSS2, TMEM140, C1R, ZFP36, AP000347.4, PARP4P2, PRELID3A, EGLN2, XPC, MTA1, SH3BP2, DPT, PTK7, METTL25B, CYP7B1, TLE1, POM121L9P, HSD17B1P1, KHNYN, BRINP2, RP4-725G10.3, TNFSF12, CYP27A1, TPCN1,
PIK3R1, BICRA, PPARG, PRICKLE4, ADH1A, LRRC14, CXCL12, AGAP3, ALDH3B1, OAF, CDC42EP4, SOX12, TRIP10, FBLN2, B3GNT9, CRABP1, BCRP1, ZBTB16, ARID3A, RASL11B, SLC26A11, EDNRB, RP11-111F16.2, TTTY25P, POM121L7P,
CHRDL1, RBPMS, FRAS1, GAA, CIMAP1B, YJU2B, GPX1P2, SFRP1, PLEKHA6, RASL11A, HOXC11, RP11-958N24.1, MAB21L1, RP13-88F20.1, SHROOM3, GLRXP3, WNT2, SHOX, APOD, MAP3K10, ATG16L2, CTD-2086L14.1, PNPLA6, RP11-169K16.8, PCED1A,
NYAP1, KLF15, PRIMA1, JUND, CNOT12, RBMS1P1, OR7E4P, TRIM56, MIB2, SRPX, HSPB3, LINC02572, TTC7A, TIGD5, PCGF1, ACSS1, HIF3A, COL16A1, BBC3, SLC12A9, REXO1L2P, TERT, NDN, RP1-4G17.5, RP11-589F5.4,
HCG4P7, SLC16A5, FHIP2B, STAT6, GLUL, JUNB, PRICKLE3, MARCHF10, RARRES1, UPF1, TPRA1, CLIC6, RP11-691N7.6, PGS1, GRIA1, SYNGAP1, LY75-CD302, KCNIP2, POU2AF3, USF2, CTD-2021A8.2, GSTT2, HCG4P11, C1S
